Organism: Mus musculus
Source: MouseCyc, ConsensusPathDB

Genes (3):
- Qdpr (quinoid dihydropteridine reductase)
- Pcbd2 (pterin 4 alpha carbinolamine dehydratase/dimerization cofactor of hepatocyte nuclear factor 1 alpha (TCF1) 2)
- Pcbd1 (pterin 4 alpha carbinolamine dehydratase/dimerization cofactor of hepatocyte nuclear factor 1 alpha (TCF1) 1)

Pathway: Biopterin recycling
